# activation of transmembrane receptor protein tyrosine kinase activity (GO:0007171)

Organism: Drosophila melanogaster
Source: FlyEnrichr library GO Biological Process GeneRIF Predicted zscore
Set type: genes predicted for the term from their co-expression with genes already linked to it

Genes (37):
- babo (baboon)
- cnk (connector enhancer of ksr)
- Csk (C-terminal Src kinase)
- Dark (Death-associated APAF1-related killer)
- DCP2 (Decapping protein 2)
- Dg (Dystroglycan)
- DIP2 (DISCO Interacting Protein 2)
- disp (dispatched)
- EcR (Ecdysone receptor)
- enok (enoki mushroom)
- Fak (Focal adhesion kinase)
- fra (frazzled)
- fru (fruitless)
- fs(1)h (female sterile (1) homeotic)
- Ge-1 (Ge-1)
- Kdm2 (Lysine demethylase 2)
- kibra (kibra)
- kug (kugelei)
- kuz (kuzbanian)
- Magi (magi)
- Patronin (patronin)
- PDZ-GEF (PDZ domain-containing guanine nucleotide exchange factor)
- pod1 (pod1 coronin)
- Ptp4E (Protein tyrosine phosphatase 4E)
- RasGAP1 (Ras GTPase activating protein 1)
- RhoGEF2 (Rho guanine nucleotide exchange factor 2)
- robo1 (roundabout 1)
- sd (scalloped)
- shn (schnurri)
- Sos (Son of sevenless)
- spen (split ends)
- Src42A (Src oncogene at 42A)
- tara (taranis)
- Tollo (tollo)
- mTor (mechanistic Target of rapamycin)
- Wnt5 (Wnt oncogene analog 5)
- wts (warts)
